Organism: Rattus norvegicus
Source: Gene Ontology annotations
Aspect: biological process
Evidence codes: ISO sequence orthology

Genes annotated directly (1):
- Manf (mesencephalic astrocyte-derived neurotrophic factor): acts upstream of or within, ISO

GO term: vasoconstriction of artery involved in ischemic response to lowering of systemic arterial blood pressure
The vasoconstriction that is triggered by vasomotor excitation resulting from the detection of high carbon dioxide levels in the vasomotor center of the central nervous system.
Identifier: GO:0002014
Parent terms: is a positive regulation of systemic arterial blood pressure; is a vasoconstriction; part of regulation of systemic arterial blood pressure by ischemic conditions
